# 3-chloro-D-alanine dehydrochlorinase activity

Organism: Escherichia coli K-12
Source: Gene Ontology annotations
Aspect: molecular function
Evidence codes: IDA direct assay

Catalysis of the reaction: 3-chloro-D-alanine + H2O = chloride + pyruvate + NH4+ + H+.

Genes annotated directly (1):
- dcyD (D-cysteine desulfhydrase): enables, IDA PMID:3908101

Identifier: GO:0019149
Parent terms: is a carbon-halide lyase activity
